Gene set: dilated uterus
Species: Mus musculus (genes given as human orthologs)
Database: Harmonizome dataset MPO Gene-Phenotype Associations
Description: stretched or widened luminal space of the female muscular organ of gestation (Mammalian Phenotype Ontology, MP_0001123)
Link: http://www.informatics.jax.org/searches/Phat.cgi?id=MP:0001123
Set type: phenotype
Association: gene-phenotype associations from phenotyping studies of knockout mice
Measurement: association by various assays depending on phenotype

Genes (9):
- ACSL4 (acyl-CoA synthetase long chain family member 4)
- OVOL1 (ovo like transcriptional repressor 1)
- CABLES1 (Cdk5 and Abl enzyme substrate 1)
- CBL (Cbl proto-oncogene)
- ADAMTS1 (ADAM metallopeptidase with thrombospondin type 1 motif 1)
- GPC3 (glypican 3)
- PRKCE (protein kinase C epsilon)
- PGR (progesterone receptor)
- LRP2 (LDL receptor related protein 2)
